Organism: Homo sapiens
Source: DSigDB
Evidence: approved drug, PubChem bioassay activity

Targets (9):
- RORC (RAR related orphan receptor C): Potency 66.8242 uM
- TDP1 (tyrosyl-DNA phosphodiesterase 1): Potency 0.4611 uM; Potency 0.5623 uM; Potency 0.6513 uM; Potency 0.8913 uM
- ATAD5 (ATPase family AAA domain containing 5): ATAD5 Potency (uM) 61.3793 uM; ATAD5 Potency (uM) 63.5221 uM
- NFE2L2 (NFE2 like bZIP transcription factor 2): Ratio Potency (uM) 66.2759 uM
- NFKB1 (nuclear factor kappa B subunit 1): Potency 8.9125 uM
- STK33 (serine/threonine kinase 33)
- TP53 (tumor protein p53): Potency 22.3872 uM; Potency 23.7101 uM; Ratio Potency (uM) 23.7101 uM; Potency 34.3762 uM
- GFER (growth factor, augmenter of liver regeneration): AC50_uM 0.005 uM
- BAZ2B (bromodomain adjacent to zinc finger domain 2B): Potency 56.2341 uM

Compound: chlorambucil
